microRNA set: TUBB1
Species: Homo sapiens
Database: miEAA, NPInter mature

microRNAs (1):
- hsa-miR-183-3p
